Organism: Drosophila melanogaster
Source: Gene Ontology annotations
Aspect: biological process
Evidence codes: IEA electronic annotation; IMP mutant phenotype

Genes annotated directly (6):
- Khc (Kinesin heavy chain): involved in, IMP PMID:23707427
- trc (tricornered): involved in, IMP PMID:32022690
- 14-3-3epsilon (14-3-3epsilon): involved in, IMP PMID:32022690
- Lis-1 (Lissencephaly-1): involved in, IEA
- fry (furry): involved in, IMP PMID:32022690
- pav (pavarotti): involved in, IMP PMID:32022690

Further genes annotated to more specific terms (2):
ncd, Klp61F

GO term: microtubule sliding
The movement of one microtubule along another microtubule.
Identifier: GO:0051012
Synonyms: microtubule translocation
Parent terms: is a microtubule-based movement
Child terms with annotated genes: minus-end directed microtubule sliding (1); plus-end directed microtubule sliding (1)
